# vitamin b12 levels

Organism: Homo sapiens
Source: Harmonizome dataset GAD Gene-Disease Associations
Set type: disease
Association: gene-disease associations curated from genetic association studies
Measurement: genetic association by data aggregation from genome-wide association and other genetic association studies

is a quantification of Vitamin B12, vitamin B12 or vitamin B-12, is a water-solublevitamin with a key role in the normal functioning of the brain and nervous system, and for the formation of blood. It is one of the eight B vitamins. It is normally involved in themetabolism of every cell of the human body, especially affecting DNA synthesis and regulation, but also fatty acid synthesis and energy production. It is the largest and most structurally complicated vitamin and can be produced industrially only through bacterial fermentation-synthesis. (Experimental Factor Ontology, EFO_0004620)

Genes (1):
FUT2
